histone H1-4K34 acetyltransferase activity
Homo sapiens, Gene Ontology annotations

Catalysis of the reaction: acetyl-CoA + histone H1-4 L-lysine (position 34) = CoA + histone H1-4 N6-acetyl-L-lysine (position 34).

Identifier: GO:0140187
Parent terms: is a histone H1 acetyltransferase activity
Aspect: molecular function
Evidence codes: IDA direct assay

Genes annotated directly (1):
- KAT2A (lysine acetyltransferase 2A): enables, IDA (has input H1-4; part of positive regulation of transcription by RNA polymerase II) PMID:22465951
